Disease: Gnathodiaphyseal dysplasia
Species: Homo sapiens
Database: Orphanet rare diseases and associated genes
Description: Gnathodiaphyseal dysplasia (GDD) is a bone dysplasia characterized by bone fragility, frequent bone fractures at a young age, cemento-osseous lesions of the jaw bones, bowing of tubular bones (tibia and fibula) and diaphyseal sclerosis of long bones associated with generalized osteopenia. GD follows an autosomal dominant mode of transmission.
Identifier: ORPHA:53697
Parent terms: is a Primary bone dysplasia with decreased bone density; is a Primary bone dysplasia with disorganized development of skeletal components

Associated genes (1):
- ANO5 (anoctamin 5): disease-causing germline mutation(s), PMID:23047743
